G2 accumulation protein (GPR132)
Therapeutic Target Database, literature-reported target

Gene: GPR132
Synonyms: Probable G-protein coupled receptor 132; G2A
Function: May be a receptor for oxidized free fatty acids derived from linoleic and arachidonic acids such as 9-hydroxyoctadecadienoic acid (9-HODE). Activates a G alpha protein, most likely G alpha(q). May be involved in apoptosis. Functions at the G2/M checkpoint to delay mitosis. May function as a sensor that monitors the oxidative states and mediates appropriate cellular responses such as secretion of paracrine signals and attenuation of proliferation. May mediate ths accumulation of intracellular inositol phosphates at acidic pH through proton-sensing activity.

Drugs by highest clinical status
Investigative: 9-hydroxyoctadecadienoic acid (agonist)
